# response to intra-S DNA damage checkpoint signaling

Organism: Canis lupus familiaris
Source: Gene Ontology annotations
Aspect: biological process
Evidence codes: IEA electronic annotation

A process that occurs in response to signals generated as a result of intra-S DNA damage checkpoint signaling.

Genes annotated directly (1):
- FBH1 (F-box DNA helicase 1): involved in, IEA

Identifier: GO:0072429
Synonyms: intra-S DNA damage checkpoint effector process; response to signal involved in intra-S DNA damage checkpoint
Parent terms: is a response to DNA damage checkpoint signaling
